# Melanocyte, Blood

Organism: Homo sapiens
Source: CellMarker 2.0
Tissue: Blood
Condition: normal

Marker genes (2):
- ALCAM (activated leukocyte cell adhesion molecule): review (PMID 31319228)
- MLANA (melan-A): review (PMID 31319228)

Cell Ontology: CL:0000148
Papers: Circulating Hybrid Cells Join the Fray of Circulating Cellular Biomarkers. Cellular and molecular gastroenterology and hepatology 2019 (PMID 31319228)
